# positive regulation of metanephric DCT cell differentiation

Organism: Homo sapiens
Source: Gene Ontology annotations
Aspect: biological process
Evidence codes: IEA electronic annotation; ISS sequence or structural similarity

Any process that activates or increases the frequency, rate or extent of metanephric DCT cell differentiation.

Genes annotated directly (2):
- PAX2 (paired box 2): involved in, ISS
- PAX8 (paired box 8): involved in, ISS; IEA

Identifier: GO:2000594
Synonyms: positive regulation of metanephric distal convoluted tubule cell differentiation
Parent terms: is a positive regulation of cell differentiation; is a regulation of metanephric DCT cell differentiation
Regulates: positively regulates metanephric DCT cell differentiation
